regulation of skeletal muscle tissue development
Gallus gallus, Gene Ontology annotations

Any process that modulates the frequency, rate or extent of skeletal muscle tissue development.

Identifier: GO:0048641
Parent terms: is a regulation of striated muscle tissue development
Regulates: regulates skeletal muscle tissue development
Child terms with annotated genes: positive regulation of skeletal muscle tissue development (9)
Aspect: biological process
Evidence codes: IEA electronic annotation

Genes annotated directly (1):
- MEGF10 (multiple EGF like domains 10): involved in, IEA

Further genes annotated to more specific terms (9):
- CTNNB1 (catenin beta 1)
- DLL1 (delta like canonical Notch ligand 1)
- IGF2 (insulin like growth factor 2)
- LMOD3 (leiomodin 3)
- MEF2C (myocyte enhancer factor 2C)
- MYF5 (myogenic factor 5)
- MYF6 (myogenic factor 6)
- MYOD1 (myogenic differentiation 1)
- MYOG (myogenin)
